Organism: Arabidopsis thaliana
Source: AGRIS AtRegNet (part 1 of 4)

DAP-seq targets, PMID 27203113 (9944):
AT5G04885, AGP5, SADHU9-1, AT2G05935, WRKY28, ALB4, SDH7, AT3G20260, AT1G34010, AT5G44320, AT4G32342, AT4G31630, AT5G44417, AT1G64310, AT2G44580, AT1G36675, AT2G20760, AT3G31395, AT3G10405, MYC2, NUDX14, CYP71B10, AT5G38760, AT1G79740, FTSH1,
AT3G63400, CIPK7, AT3G26612, AT4G37880, ARGOS, AT2G40640, AT5G66820, AT5G04520, AT1G74790, AT1G11860, AT1G73580, PAP3, AT1G33415, AT5G38940, AT3G44093, AT1G76240, AT2G23700, AT5G32975, GA2OX4, KOM, AT1G69543, BRG1, AT5G10120, HMGB5, RAD23D,
AT5G53048, AT4G31510, SAG12, AT5G26770, AT1G22600, AT4G06538, AT3G14840, AT2G40680, ATL8, AT2G24530, AT4G38890, ARFB1A, AT5G51320, AT1G29520, AT2G20110, AT1G19400, AT1G47380, AGL105, AT5G23710, AT1G16445, AT3G10986, MIR319b, PUP9, AT5G23470, AT1G27880,
AT1G27070, AT2G46494, AT1G58025, AT5G45290, AT5G22780, CYP71A27, AT1G80910, AT2G14840, RPS10, AT2G32788, AT4G17070, GSTU1, AT5G14770, AT3G30837, AT3G22660, MYBL2, BCAT-1, ACAT2, AT1G36095, GATA14, AT2G10980, ARR4, AT3G57830, TRO, AT3G52250,
SIGA, AT1G08400, AIRP2, GGH2, DCP5-L, GK-1, AT2G47250, RPA1A, AT5G20870, PGR7, AT2G04460, AT5G59050, AT2G25970, AT2G28540, AT1G42250, AT2G12190, AT5G13600, AT2G04490, AT4G14103, AT2G10760, AT1G23640, AT5G27980, AT1G56470, PERK14, AT2G07290,
SRO2, AT5G03830, GALS2, AT2G10610, AT3G20640, AT5G04860, MAPKKK18, TPPI, AT3G57010, AT3G28880, AT3G14240, AT2G14470, AT5G25280, AT1G52430, ZIP4, EDR1, AT1G64035, AT2G31981, AT1G48650, OLEO2, AT3G43930, AT1G33010, AT1G02070, AT5G61560, AT4G33070,
AT1G35640, AT1G26890, AT5G65620, AT5G24680, GUS2, ERF14, AT3G07350, AT5G10970, AT4G30940, AT2G32415, ARA6, AT5G51380, AT1G30080, AT1G28720, AT5G61540, bZIP5, GRP14, AT5G36900, RLP46, AT2G11180, AT3G58290, AT5G45350, HA5, AT3G08600, AT5G18320,
AT5G26760, AT2G14940, BGLU14, AT3G28900, c-NAD-MDH3, AT5G45170, AT5G45570, AT3G11960, ZFP2, AT5G47440, J3, AT5G20670, ACX4, AT2G26810, AT1G34050, AT1G52110, AT2G40230, AT2G41780, AT4G02820, MIR399a, AT4G13615, AT4G00238, AT5G39995, AT3G19120, LFY,
GAE2, PYE, AT5G12100, AT1G64385, AT1G79529, AT4G15710, SAG20, AT5G51530, TRB3, AT2G40390, AT5G59732, AT2G11405, AT2G46220, AT3G02300, AT4G07806, AT4G08028, AT4G02910, AT5G07620, AT1G65720, PFA-DSP5, AT5G48440, AT1G35330, AT1G67480, AT3G05545, AT1G63220,
AT1G34350, AT1G09480, AT1G29090, AT5G53500, AT1G75620, P4H13, TRFL3, AT5G11730, LCR29, AT1G30860, OLI2, CHL-CPN10, AT1G22430, TCP2, AT5G20190, AT3G25060, AT4G18395, AT1G21220, OASC, DLAH, ATSPO11-1, PK1, AT5G60930, AT1G36950, AT1G30090,
AT3G09550, PEX1, AT5G57126, AT1G47640, AT5G01140, AT3G20300, hemb2, AT3G28430, AT4G02320, AT3G03790, AT2G42650, EMB2765, FUS3, XPL1, AT3G15480, AT5G46310, IQD6, AT5G21030, AT3G62070, AT4G04150, TAF4B, AT1G40121, AT3G42690, AT2G23890, AT1G11410,
AT3G53580, NRS/ER, VIM1, AT1G49610, AT5G47540, AT1G64107, AT4G26370, TMM, ATL15, AT5G57340, AT4G01860, AT3G61490, AT2G30380, AT3G43571, AT3G50755, AT1G68030, AT4G17410, MDAR4, AT4G14090, MIR781a, NRPB3, AT1G74730, AT5G27010, AGD1, AT2G01023,
ERF1-2, ATG3, AT2G17490, AT1G19000, SIS3, AT1G07160, NOF1, AT1G16000, LPR1, AT5G40920, AT4G12065, AT1G65130, AT2G15440, RPS4, AT5G13181, AT1G52700, CR88, NHD2, AT3G11800, PME1, PPX2, AT2G37000, ALE2, AT2G43865, SWEET2,
AT4G20920, GC5, AT2G11140, GPAT7, AT5G33432, RKF1, AT1G09190, DMR6, GolS10, CRLK2, AT3G51750, AT2G28200, AT5G27095, AT5G22860, AT4G34750, AT1G22750, MIR172e, EXO70H1, AT3G62580, GSTT1, ARAB-1, RIC5, AT4G03220, AT4G23635, ABCG39,
AT2G30942, AT5G12270, AT1G24360, AT4G17680, AT3G17152, SS1, AT2G34740, AT4G30825, AT3G13525, CHX18, AT5G57950, AT2G16405, AT4G15630, AT3G13740, RTFL7, PID2, ROT3, AT5G63080, FBH2, AT1G20110, AT5G44690, AGT3, AT2G45600, SHH2, AT4G37220,
PHS1, RDUF1, AT3G17380, AT3G22142, AT5G65290, AT4G07336, RLP16, LYK5, RBL5, NAS3, AT5G48320, AT1G06980, UCN, HERK1, ANL2, TDR1, RLP45, OXP1, SK5, ACR9, AT1G60370, AT5G27870, PP2A-2, AT4G02655, AT2G23060,
NAC2, AT3G21540, AT5G19097, SKP1, AT4G31440, AT2G42520, MIR166f, AT5G57535, AT3G59910, CPSF160, ALKBH2, AT5G10190, AT1G11112, TPK2, AT5G67640, AT3G62010, AT1G51090, AT5G18850, AT4G06590, AT1G29270, ACBP5, AT5G18407, AT5G15802, AT5G15320, NPH4,
AT4G39270, RL2, AT5G20165, AT1G48912, AT2G10230, AT2G35490, TRM27, AT3G48710, HPL1, HXK3, DAZ2, MYB73, AT3G33103, ChlAKR, AT3G14595, ESE1, AT5G56880, AT1G70390, AST91, AT1G44045, AT1G62150, AT5G63940, AT3G13370, AT1G06550, AT2G36110,
IQD3, GRL, AT5G57290, AT3G20380, AT1G35535, CPT, UBC10, AT5G49420, AT3G30170, EC1.1, AT2G10520, NAC014, AT1G78995, AT4G22830, AT1G28410, AT2G33170, AT1G55930, AT1G62630, RTFL1, AT4G01455, AT2G22426, AUG2, AT3G52105, AT1G64140, AT2G06920,
VAMP714, AT3G23550, AT1G53210, AT2G46900, AT1G73490, AT5G09300, AT3G44690, TLP11, MIR171b, CCR2, AT5G39785, XND1, AT3G25290, AT2G17630, SEC14, AT3G08960, AT1G30780, FBS1, AT5G54090, GDU5, AT2G30460, TUB8, ARGAH2, GSTZ1, AT4G21366,
AT3G61290, EXGT-A3, AT4G18905, SAG18, EMB506, AT3G02500, COBL1, AT5G05190, AT4G08540, AT5G25000, AT2G45540, AT5G23340, HRS1, AT2G16490, AT3G44610, AT4G22980, AT1G11340, EHD2, AT3G42580, SYP42, AT2G24300, PP2CG1, AT4G15060, bHLH121, HAM4,
IDD16, AT1G19900, MS2, AT4G37090, AT4G04404, AT1G08710, AT1G13340, AT4G13885, AT5G18755, KEA1, AT3G28590, SBT4.13, TRM30, AT5G11070, AT1G27695, AT1G39270, AT5G28469, AT4G09890, AT2G47780, UBC1, BZIP60, TROL, AT2G23780, AT1G38140, AT1G15240,
AT3G51950, CYP708A1, AT2G25305, PLC1, AT2G44430, HBP5, AT4G39380, AT1G61667, AT1G24320, AT1G24657, CPL1, AT4G05590, PUB29, AT5G54095, GDU1, AT4G27220, RGTA1, AT1G76570, VPS24.2, LRR XI-23, AT1G54120, CYP704A1, HSL1, NAC006, CNGC7,
AT2G06020, ARI10, AT1G64240, AT5G59000, ABIL3, MIR406, ROS4, AT3G29450, AT3G30213, AT5G38570, AT3G29615, AT5G06610, RD22, BPM5, AT5G27760, AT2G05280, AT1G28281, AT3G29580, PRK, AT1G35370, AT4G38060, AT5G37940, AT4G11860, AT4G39170, AT5G05820,
AT2G32795, PHI-1, AT1G22490, AT5G22120, U4.2, EDA5, PAPS2, AT1G55100, AT3G33058, CYP82F1, AT1G51890, AT1G72270, AT1G73380, AT1G04230, AT3G45180, AT5G05360, AT5G38275, AT2G07570, AT5G67540, AT3G19920, AT5G35340, AT2G23400, AT5G51680, AT2G17850, AT2G26790,
AT1G68680, SMT3, AT1G75640, TPR16, AT2G46662, AT5G51270, AT1G19460, CYTC-1, PDE312, AT3G03880, AT1G26773, AT4G18815, AT2G35140, NIP4;1, CPK9, AT5G47950, PCB2, PRK3, ETR1, AT5G22840, SEC8, DMP7, AT4G29850, BAG7, UMAMIT11,
STZ, DAD1, AT1G52070, RPT1A, MYA2, AT3G10970, MPK4, AT5G09480, NCED5, AT1G14590, AT2G17650, AT1G45165, AT4G33625, AT1G66630, RALFL16, AT1G11020, AT3G29792, AT3G57070, AT5G12010, AT5G11410, BAG5, AT4G18820, NHL8, AT3G44267, AT5G07380,
AT5G45310, AT3G58410, PAP10, AT5G49400, CID12, AT4G24780, AT4G31350, AT3G32116, AT3G01313, CHUP1, AT1G62950, AT1G66310, AT1G74456, AT1G54790, MIR156g, AT4G24810, ATMS1, EXO70C1, AT1G48570, NAM, AT5G27860, HB-1, JMT, COV1, ACS5,
AT3G60070, tny, BRX-LIKE3, AT3G44070, AT2G27315, AT2G12410, AGL92, AT3G55646, EMB1789, AT1G05410, ATN1, AT3G23645, ABCC4, RECA2, AT3G49220, CFM2, AT5G49215, AT1G72190, TRXF1, AT3G10575, CYN, AT1G18265, AT3G02450, PCNA2, AT4G29780,
AT5G46660, ABCC10, AT4G03100, GPK1, CRLK1, BUB3.1, AT3G19320, AT2G18900, ELF5A-1, AT4G06633, AT4G06504, AT2G19390, AT3G02930, AT2G07704, CML30, PUP19, AT5G41840, AT1G68960, TOPP3, AT1G24148, AT3G17830, BRL2, AT1G10110, SPL7, AT1G73450,
AT2G24240, ELC, DUO1, RTFL6, CYCD6;1, AT3G16560, CHLM, AT1G30130, ABCG34, AT2G31271, AT1G69610, FBA5, PUR2, AT1G15250, AT5G37670, Cpn60alpha2, AT1G42525, AT1G08735, AT3G24518, AT1G21738, AT1G67870, AT4G25940, AT5G59830, scpl26, AT5G28590,
AT1G03320, AT4G38900, AT3G26360, AT4G16030, AT5G51000, GLDP2, DUR, AT3G32340, AT1G21835, AT3G42420, AT2G13710, AT2G05690, IAR4, AT1G06640, AT1G04780, NRT1.1, AT5G62840, UGT71C3, AUL1, PAP19, AT5G59540, AT5G10110, AT1G69520, AT1G55410, AT1G06360,
RGE1, AT5G24080, AT1G72530, FBR12, AT4G36550, CRF10, MAPR3, UFD1, SPR1, AT5G65490, AT1G30710, AT5G38005, PKS4, RLP52, PERK12, UMAMIT41, AT2G06950, AT4G29390, AT3G22180, AT1G56233, PDIL1-1, OPT7, AT3G08530, AT3G02840, AT1G35420,
NMNAT, AT1G50850, AT5G61470, AT1G78940, AT2G28280, TLP1, AtMT4b, NADP-ME3, GulLO6, AT1G71695, AT3G30712, AT1G55700, RCI3, AT3G29470, AT1G51130, VPS2.3, TS1, AT2G03740, PEX5, AT5G26286, AT2G30120, AT1G62130, ZKT, AT5G47570, QWRF8,
AT5G11290, AGP2, AT1G78170, AT3G30843, NIMIN-3, POL, AT1G48660, AT1G47655, MIOX4, AT4G36210, BT5, PHT4;3, AT1G27420, AT3G55760, AT5G13340, AT1G21420, AT1G76110, AT5G42880, XBAT33, ICK6, emb2746, AT1G17850, AT5G37790, SEC3A, AT1G09890,
AT5G38870, AT3G28705, AGP7, AT2G13480, EML1, RPS5A, AT4G28230, PIP5K5, VEL2, AT1G63010, AT5G28710, AT4G16650, AGD11, AT4G10010, AT4G14330, AT5G56830, AT3G60540, AT5G37710, AT4G19112, AT1G13850, AT1G19170, DRT100, PYD1, ABCG29, AT1G06760,
AT1G10410, PPa1, AT5G41710, SUFE2, AT2G12640, AT1G24240, AT2G38610, AT3G06240, TRFL2, TPX2, AT2G45126, AT5G35810, AT1G21010, AT3G32373, TED4, AT1G72620, BGAL3, TPS8, AAP8, AT3G11070, AT1G35630, AT3G15680, UMAMIT15, AT1G32700, AT4G36648,
MLH1, CYP707A3, AT5G27800, AT4G26620, AT5G49580, AT5G33393, AT4G32350, AT3G59620, AT5G56530, AT2G28580, AT1G30580, AT4G08868, MIR865, SPT, AT4G06490, AT2G20740, AT5G38650, HSFA2, TT2, AT3G32960, LACS6, AT4G09440, TBL2, AT4G08340, AT2G04845,
AIL5, AT2G33320, AT3G22910, AT5G03330, FEI2, AT3G05500, AT1G76010, PFT1, AT1G54880, GAMMA-VPE, MEF20, AT5G63040, FMO, AT5G46850, AT1G26970, ESL1, AT2G34540, AT2G42920, AT5G01320, AT3G14390, AT2G07362, PHYE, AT5G49990, AT1G36272, MYB39,
NAC049, AT5G60630, AT3G23109, AT1G23270, AT3G10035, AT1G49475, AT4G02200, AT5G41810, PCAP1, GT-1, AT3G56540, AT4G19070, ARAD2, CBP20, AT5G55870, TIP1;3, AT3G21910, AT1G20640, LDOX, LBD28, AT5G34869, UBP16, AT3G05193, AT2G19880, CDI,
AT3G30219, AT2G22960, SPP2, MYB48, EXO70G1, AT4G04693, EDA6, SCPL32, AT2G28360, ARV2, AT4G26280, PRORP1, AT1G20795, AT5G03510, AT1G77765, SCL5, AT2G35470, AT4G11190, MTO3, AT3G09010, AT5G28253, AT2G02061, AT1G21528, PAKRP1, PSY,
AT1G32585, AT4G06595, ERF4, P5CR, AT4G33160, AT1G34470, DRL1, AT3G23080, AT2G05087, AT2G42130, AT1G51980, MOL1, AT1G60130, PUB24, PSKR1, PAP24, RIN13, AT5G08630, pde194, IAA18, AT3G30320, AT2G39280, GLN1;4, AT1G47860, AT5G35230,
AT2G31290, AT5G01110, GSTU4, AT2G31140, AT3G27640, AT4G06646, UBP7, SETH5, AT2G05985, AT5G37950, AT5G44568, AT5G46871, AT1G24650, AT3G53560, AT5G07842, AT5G42445, AT5G46730, BGLU46, FMO GS-OX5, AT5G37442, GSTF9, AT3G12190, NHX2, AT2G46690, AT1G02270,
AT5G61445, J20, AT1G17147, GATA4, AT5G35200, AT5G53930, AUR1, AT1G29490, AT2G23840, REM1, AT3G54750, AT5G03400, AT5G37930, AT4G24550, AT3G20360, AT5G55505, AT1G36595, AT1G36100, AT3G20980, AT5G46460, RTFL2, EEL, AT4G03565, SOT17, AT2G38500,
AT3G28550, AT4G39810, TSK, AT1G14710, AT2G45730, AT2G24660, AT5G07730, AT5G06865, SCPL12, AT3G05675, AT1G78720, AT2G06541, AT1G50732, AT2G22120, AT3G58910, IDD5, PMD2, AT5G05880, AT3G17850, AT3G14320, AT2G35310, NAC028, CYP71A20, AT1G61640, AT5G66720,
TAT7, AT1G30180, ALS3, AT5G51390, AT4G28380, ALY1, AT2G30505, AT3G55795, RLP48, AT1G77930, AT3G27220, SHV3, TBL39, AT2G31520, AT4G24070, AT2G41550, AT2G06822, AT3G03770, AT5G04170, AT3G26010, MIPS1, AT3G29170, AT5G03110, AT5G08520, AT5G33365,
MEE13, AT3G56880, AT3G32240, AT1G57565, AT3G50370, AT1G59453, AT1G48230, AT4G17670, XEG113, AT2G28690, LOX1, FUT4, CYP721A1, AT3G46206, CAS1, ChiC, KCS13, UBC37, LUL1, AT5G02090, DWA1, AT5G49470, FBW2, NPY5, AT3G55520,
AT4G23540, TAF4, AT3G20220, ANNAT3, AT5G25850, AT4G32600, NRT1:2, AT1G16790, GPAT2, AT3G21100, SHM6, AT3G25716, WRKY64, AT1G18950, AT2G12390, ATHAL3B, AT3G61962, AT1G56630, AT3G30211, AT5G28892, TLP3, ANT1, RABA4C, NPQ7, PPC1,
MYB3R2, AT5G57000, AT3G11310, PHP, AT1G60340, AT3G06620, AT3G25485, NRPD2A, AT3G26747, BGLU18, AT5G18040, AT1G42240, AT5G44585, AT3G02200, BETAG4, AT3G32130, AT2G22620, NUC-L2, AT1G64065, AT2G44798, AT2G04650, AT1G10652, CSD1, TOM20-1, TRZ1,
AT1G50570, AT4G32510, PME2, AT1G18382, UBQ1, AT1G19810, GDH3, AT2G27770, RTM1, AT4G21910, AT3G01360, U2AF35B, AT4G11800, AT3G14172, AT3G26390, JAG, AT5G17340, AT5G04700, AT1G34640, AT5G10770, NAI1, NAC023, MYB32, SADHU8-1, PAB6,
AT4G25250, FLA11, AT4G03570, BEE1, AT1G18900, SBT1.3, HTA12, AT1G71060, BBX21, AT5G61390, AT4G05620, HBP1, AT5G54820, AT5G25430, BZIP17, SEC61 BETA, AT4G26960, AT1G35780, AT5G09840, AT1G24290, NCED2, AT1G52780, AT5G01440, RIP4, SURF1,
P5CS1, AT3G26890, GLR2.2, AT4G25260, CNGC17, AT2G20500, LCR75, AT4G06597, AT4G36700, AT1G29210, AT5G37430, TIN1, AT5G11350, HAP8, ERD3, AT1G73650, RLP55, CFM3A, TRX3, EMB2773, AT4G12980, AT5G46260, AT1G19930, AT1G08800, AT1G19330,
AT4G25835, AT3G45093, AAP4, AT1G35700, AT1G61730, AT3G56310, AT3G30580, OFP13, AT1G63580, CAT4, AT5G26617, AtIPCS2, AT5G37010, AT1G72800, AT3G10310, AT2G29820, RR24, AT2G26860, AT1G10900, AT4G16765, AT2G34270, RABA1f, ACA11, AT5G18940, UBQ14,
AT5G61260, MEE55, emb2394, AT1G16310, PUP15, HB-8, EDF3, LPPepsilon1, AT1G31175, AT3G59040, AT2G36970, AT4G19180, AT5G50012, MIR397a, AT4G14320, AT3G44274, AT5G33240, USP, NQR, AT3G09120, UBQ3, AT3G21360, AT2G44850, RHA3B, AT5G54165,
AT5G49950, AT1G15620, NET3A, AT5G28605, NAKR2, AT5G43830, SHS1, AT3G42400, AT1G74820, AT3G06210, AT1G67400, HS1, CHX3, AT3G26147, TLL1, AT2G04066, AT5G33306, AT1G53935, AT2G22730, AT3G62490, ICK3, AT1G36890, AT1G64870, AT5G26692, scpl46,
ABA4, AT5G09225, ABI2, AT5G54710, AT1G63730, XTH7, CVP2, AT1G33970, AT2G17940, AT2G23530, AT1G10020, GLU2, AT5G41380, GAF1, PUR5, AGP40, B120, AT4G09300, MYB37, AT1G68650, AT5G42910, AT1G66130, CB5-A, AT4G28080, DRP5A,
AT5G59940, ASN3, EMB3136, AT3G13600, AT1G16560, AT3G57780, ATP-PRT1, HIPL2, AT3G23540, HB26, AT5G18730, ATCAD4, ELP, SAM-2, AT4G12600, AT4G29870, AT1G31950, AT3G45638, AT2G18100, FRS5, AT3G28310, AT1G73850, QSOX2, TET5, AT1G62520,
PHT1;9, AT2G29670, XIA, AT2G18090, ALMT6, ROPGEF1, AT4G27900, AT5G37140, AT1G77145, GATA29, AT3G23470, AT2G11165, AT1G67620, AT3G15330, AT5G48570, MYB58, HEN2, FRUCT5, NF-YA3, AT5G64710, AT1G68980, ROPGEF10, AT4G21903, VEL1, EXO70H3,
pBRP2, IP5PII, AT5G13940, AT5G22890, AT3G10630, AT1G55710, AT4G34600, AT1G03400, ABH1, AT1G15410, AT3G09035, AT5G41685, NIG1, AGD7, CYC3B, AT2G30300, AT3G59260, AT2G36720, ROP2, GA2OX8, FUG1, AT5G03100, AT2G38800, AT5G11610, G3Pp5,
PYL4, AT1G31450, AT5G19290, GHR1, AT2G14290, AT3G44330, NAP1;1, AT2G06840, TCP-1, AT1G11560, SR34a, ATSERAT3;1, AT4G26410, MEF8, AST56, AT3G48570, PRP40A, AT1G36640, AT2G44710, AT4G17360, AT5G60580, AT1G61740, BCA6, AT3G30814, ATR,
CPI1, AT1G20940, USPL1, AT1G54095, AT5G28085, AT1G77550, CYP89A7, AT4G11750, AT3G42766, AT5G56390, AT2G30350, AT3G53310, PUM4, AT1G49245, AT1G74360, NPY3, MSRA5, AT5G43560, AT5G48060, AT2G16340, AT5G02025, AT5G16450, TADA, AT3G02360, AT3G07450,
XIP1, AT1G78030, AT1G13990, AT5G57270, AGP19, AT1G58235, SULTR3;1, AT2G06830, EMB3119, AT3G28980, BAM1, AT2G34510, AT5G23600, AT1G56120, AT1G44080, TSF, AT1G05790, RIC7, AT1G18030, MYB41, AT5G07950, AT3G60770, AT5G47980, AT5G14590, MEI1,
ACT3, AT5G41460, VPS54, AT3G61950, AT3G04590, AT4G23030, TMN1, AT1G11200, LARP6b, AT4G12590, AOC1, SAL1, AT3G27390, AT5G55060, EMB2279, AT2G21640, KCS7, AT4G05585, AT3G58300, AT2G26840, AT1G30890, CF9, AT2G24380, AT5G60430, AT4G36390,
AT3G62380, AT1G32160, LIS, PP2-A15, EIF2 GAMMA, AT3G04040, HMA3, NTL9, AUG7, AT3G18580, AT5G56730, AT1G61410, AT5G60150, AT3G47610, ROL5, AT5G14430, AT1G80870, MIR778, AT2G04540, AT5G53150, AT1G72120, AT1G01540, AT5G37570, AT3G09490, AT2G46915,
PBCP, HB53, XTH10, HTA7, MYB110, PDE327, ARPC3, CDC48C, FLA18, AT3G06670, AT4G06654, AT4G31450, AT1G69981, WRKY22, AT3G14067, CYP76C1, iqd2, AT5G06670, AT4G13730, CIPK15, BRIZ2, AT5G38750, AGL12, AT2G48060, AT2G25560,
AT5G15570, LCR37, AT4G13580, RGP2, EXO70D3, AT5G35560, AT1G80140, FHY3, AT3G50520, AT3G44261, AT5G62110, AT1G14048, AT5G17650, TOPP6, AT2G19340, BXL1, AT1G64620, AT3G28611, AT1G19600, AT5G64650, AT1G30020, HHP2, AT5G16100, AT1G60560, DCP2,
AT4G08910, MNP, EIF2 ALPHA, AT1G15002, AT1G12760, AT4G03720, SAUR28, SON1, AT5G26800, AT2G42140, AT4G27852, AT2G25550, PTR1, SIGE, AT5G54569, ZDS, BCAT4, AT5G33990, QUA3, AT4G34420, AT2G28400, GAUT7, AT2G38180, AT1G73750, MYB69,
AT2G02830, AT4G17430, AT3G23950, AT3G26445, AT5G41140, AT1G13970, AT5G41505, AT1G62020, AT3G15970, AT3G11850, AT5G60310, LCR15, SPDS2, AT1G30070, AT1G17150, AT5G38340, AT2G23970, AT5G35480, TRM3, AT3G56250, AT4G09930, AT2G40050, AT2G31130, DREB1A, AT2G40270,
EARLI1, MIR852, AT1G21150, AT5G07685, AT1G63630, AT3G42438, AT5G59945, AT4G30840, AT2G31090, MIR842, BLH3, AT1G35560, AT1G64500, AT5G03560, AT2G39650, AT4G04972, AT3G60370, AT3G56720, AT3G26720, AT4G13230, AT5G55860, AT1G19620, AT3G16760, KIN10, CCX4,
SBH1, HB18, Cand7, FLS2, AT1G27180, AT2G16200, NRT1.7, AT1G22270, AT1G15200, AT4G04167, AT1G34300, AT4G06619, AT3G16740, AT4G29310, AT1G16840, ACI1, AT1G70950, AT2G42690, DMC1, AT5G01670, AT5G57400, AT1G67460, AT2G30630, AT4G07740, AT5G45530,
ASY3, AT5G52760, IDD14, AT2G04235, AT1G17970, AT5G50860, CDPK6, AT4G32700, LGT8, AT3G49330, AT4G26255, AT5G45490, AT1G47625, SCL3, AT2G27440, AT5G02910, AT3G15710, AT5G35805, AT2G05950, ANT, AT2G38600, AT4G06748, AT1G66190, REM22, AT3G13857,
AT5G37130, AT5G14035, APD4, XIB, EMB3141, ABCB18, AT5G56120, CYP78A5, AT2G03410, AT3G13350, AT1G11592, P58IPK, AT3G06410, ECA1, AT1G10780, VPS28-2, AT1G02460, STIPL1, AT1G63100, RL6, bHLH34, AT3G13120, AT4G28260, EX1, SCPL51,
AT1G15790, VTC5, AT1G66450, AT5G48370, ABCI12, BIM2, AT5G60280, AT3G25480, AT2G03010, AT5G57815, AOP1, YSL1, AT3G24670, AT1G31510, AT3G30147, RLK4, GCS1, AT2G17020, AT5G64552, AT2G36600, DFO, EC1.5, AT1G48860, FYD, FAF3,
AT3G62850, AT5G23390, SDD1, AT1G33670, APG7, AT5G32345, AT3G11470, AT3G47550, PHT1;6, AT5G20760, AT5G58005, AT3G25240, LEC1, AT2G42900, BT1, AT5G16740, AT4G07583, RIP2, MEE11, AT5G15050, AT1G09280, AT1G66260, AT1G17930, GLY2, HSBP,
TRM11, AT4G05584, AT4G35710, AT3G51710, AT1G61350, AT5G28067, MIR157a, AT3G03456, AT5G54780, APL3, SNL4, CB5-E, TGA7, AT1G12500, ty2, AT5G62830, AT4G02480, PSBW, MIR319a, CXIP2, NPC4, AT1G33055, ENDO2, RABA2c, bZIP16,
ABCI8, ADS1, AT5G05100, bZIP44, LIG6, AT5G08695, PHT4;2, SCRL6, AT2G02110, RPT2, AT3G18940, MET1, EGY2, AT4G15650, CYP715A1, AT2G35030, AT5G22390, AT4G30040, HD2B, AT2G33360, SAC52, FAD3, ABCB26, AT1G73130, AtHB23,
BGLU6, RAP2.7, AT1G48040, AT3G50900, TPPG, AT3G24490, AT2G15740, AT3G30460, AT2G43670, AT3G62110, ECR1, AT2G28480, SHP1, AT3G22970, FRS1, AT1G51550, NAS4, CAM6, AT5G20160, AT3G07890, AT5G65220, AT3G58640, AT4G05270, DEG15, AT1G47650,
AT4G15390, AT1G47900, AT1G04210, AT4G15053, UBP22, AT1G54280, AT2G20400, AT5G57830, AT3G33035, RANGAP2, GC6, PECT1, AT2G42710, AT3G28420, FKBP53, ACR5, AT1G32460, AT3G44220, AT5G45560, AT2G27670, AT5G02080, COX15, AT2G06560, AT5G04235, CDKB1;1,
AT4G21310, AT3G51510, AT5G53440, AT1G43330, AT3G04890, SE, AT2G06410, AT1G30250, AT3G48060, AT2G06500, AT2G03930, NIA1, SRF2, PGK, AT2G39445, AT2G07811, AT5G09580, CYCP4;2, KLCR1, ARA12, AT5G44050, ECT1, RPS6, KEA6, AT1G26270,
AT1G10690, AT4G36105, AT4G37432, AT3G21400, scpl1, AT5G39000, AT2G11440, AT5G38440, AT5G35065, GFAT, AT4G36170, HSP81-2, MYB119, AT3G31402, TT10, AT5G17210, VTI13, SNOR77, cPT6, SCRM2, ABCG14, AT2G15695, PBD2, AT4G14460, AT2G46630,
AT4G33380, TIP1, ARI1, AT5G55893, AT3G29440, AT2G07635, AT3G23350, AT1G27110, AT1G20230, AT3G09570, AT4G09750, AT5G38200, LON2, HAB1, AT5G11770, OTP82, AT2G19740, AT1G15670, AT5G34431, AT1G28770, YUC3, AT5G40630, AT3G01590, MYB47, KLCR2,
AT3G03290, AT3G19870, AT2G26370, AT5G20610, AT1G65500, CLE27, SUMO2, AT4G09970, AT1G16930, SDE3, DG1, AT2G25220, LBD37, AT3G32112, AT2G04135, KAPP, AT5G47290, TET3, GAE3, AT1G32172, AT4G04360, SWEET17, AT3G19900, ICK5, ADK,
FWA, AT5G10210, AT2G44040, BAM3, AT1G26640, AT5G14880, AT1G05291, AT2G41130, AT3G24210, AT5G52800, AT3G49900, ARAC5, YSL8, AT5G45240, PGM, PDIL5-3, AT4G09160, AT1G45248, SLT1, AT4G02410, AT3G54510, AT1G55270, AT5G06265, AT2G21465, AXS2,
AT5G34450, AT5G11620, GATL3, EIL2, AT4G21500, AT5G05960, SERPIN1, AT3G16660, SIS, RIC1, SEC3B, AT2G34730, SWEET3, AT3G33530, AT1G10400, AT1G10750, AT5G37740, PLL5, AT1G53025, JOSL, SUVH2, BAP2, AT1G75060, UBP2, AT5G59250,
AT4G19045, AT1G66245, AT5G66631, FLA12, AT4G25680, AT2G16510, ATHM2, AT4G22753, MOS11, AT1G23074, AT2G31860, AT4G21250, AT1G58037, AT5G28210, AT3G29150, AT3G22470, AT4G26210, UGT75B1, MLO11, HYP1, MIR167d, AT3G27320, AT3G03140, AT2G32050, AT3G10790,
AT2G14900, GRF3, AT1G62240, AT5G54130, AT2G42910, AT5G09290, AT4G19500, AT2G46670, AT3G43120, AT1G36750, AT4G02720, SCO3, AT3G02120, PYRD, TDT, AT3G51500, AT3G43080, PRA1.E, AT1G72490, AT5G58510, AT2G04120, TT1, NUB1, AT1G22870, AT3G19300,
SKS2, NRPB4, AT5G42610, AT5G62510, AT5G14910, AT4G13490, AT3G04350, PEPC1, HXK1, AT1G29640, AT1G36200, HSPRO2, AT4G20880, AT2G21385, AT4G09120, AT1G50720, AT3G09450, IRX15-L, BRK1, AT5G08250, AT5G42360, ATPXG2, AT3G61390, AT5G08720, AT1G53250,
AT2G44420, NRAMP2, AT2G37190, AT1G29600, AT5G24570, FAB1B, AT5G46295, GAUT4, RGTB1, PFA-DSP1, AT5G15725, BIM3, BON1, NYE1, AT5G54375, NTT1, AT3G58230, WYR, AT4G21780, FIS1B, AT3G30778, TEL1, NHL2, EDM2, AT4G31130,
FRU, AT1G53860, PAT2, AT3G62270, LGT9, MIR169c, NCBP, ATG8B, AT1G62010, AT2G11460, AT1G61260, AT1G55050, AT1G36450, ABCC6, AT1G30190, DREB2C, AT3G51070, GBF6, AT3G27970, AGL15, AT3G10780, AT2G38010, AT1G79130, AT5G26840, PFA-DSP3,
AT1G29250, AT4G12740, ALPHA-SNAP1, UXS6, AT4G22530, DER1, AT5G46520, FRS3, ARF17, AT2G23880, AT1G53190, AT3G30836, AT5G39430, FC2, AT1G36280, RCA, AT5G49870, RTFL4, AT5G28237, AT1G05170, LOX4, AT1G09660, AT3G14431, AT3G23040, AT5G57210,
AT5G42370, AT4G13505, AT4G20820, AT3G24460, SAR1B, AT4G13820, AT3G19800, AT1G30750, TOC132, AT3G44264, AT3G30737, AT1G77910, AT5G44980, AT3G07150, AT3G12180, AT3G48030, AT5G25010, AT5G57720, AT5G62460, AT1G48080, CPK28, AT4G35070, GGP1, AT5G11780, AT3G28460,
AT5G37470, EML4, AT1G18070, AT2G33793, CML11, AT1G35181, AT3G06130, MT3, AT3G49020, ADF4, ATSYTF, AT4G19770, SD2-5, DXPS3, NRT2.2, AT1G34200, AT2G11320, CLO4, AT3G32036, AT4G00305, AT1G62250, BIP2, AT2G12440, RLP56, AT4G30170,
AT5G20885, AT5G46500, AT2G06930, AT4G12240, AT3G02650, MYC3, AT5G09430, IGMT5, AT2G23230, AT3G43850, AT2G34620, AT3G55070, CYCA2;4, AT4G18440, AT5G36226, LUP2, TK1a, AT5G40270, AT5G28240, AT1G77260, RR14, PHOS34, AT5G04320, AT2G05030, AT1G26650,
CLPR1, AT3G45750, FH, AT1G14730, BGAL16, AT4G03635, ACA10, AT2G18420, AT1G40390, LBD32, AT3G18950, AT1G65000, EXPB1, AT5G64685, CBL2, XBAT35, AT5G57060, CYP86A7, GTE7, AT3G15800, AT2G43500, AT5G24775, AT5G50230, AT2G30540, AT2G22930,
AT1G69140, AT4G19633, RBP47A, AT2G42720, BGAL7, ATCSLB05, AT1G20990, CEN2, AT3G09595, ECT6, AT2G01050, LIL3:2, AT3G08990, AT3G17370, CRY3, CIPK3, ARFB1B, AT3G54530, AT2G38920, PEPR2, AT1G43415, GYRB2, EHD1, ESC, AT5G24240,
KAN2, AT2G30530, PHO1, AT5G43950, AT2G26695, AT5G41400, MEMB11, NOP56, ABCF4, AT5G16110, AT5G13070, GDH1, AT4G31060, AT1G80000, AT5G63280, RPT4A, AT5G59860, TUF, AT4G27660, AT5G58680, AT5G53144, AT1G31710, AT2G14760, AT3G03130, AT1G52820,
AT5G07580, MP, SKIP4, XTH1, AT5G10200, AT2G16016, CIPK1, AT5G22530, AT2G22335, AT1G73210, AT1G08210, AT3G56570, scpl47, AT3G03970, TOPP2, HAT3.1, AT5G56790, AT3G09580, AT4G39838, AT2G44070, AT5G17560, AT5G14890, AT4G00070, AT4G32285, AT3G50430,
AT1G60180, AT1G11880, PP2-B5, WPP2, AT5G38000, AT3G62630, CLE26, BBX31, MAML-4, SEN2, AT4G29710, AT3G56510, AT1G08590, AT4G39140, LAC1, AT4G34400, SDR2, AT1G31130, AT3G16432, AT4G28840, AT5G43175, PSAL, AT5G56840, AT3G13845, AT4G00895,
ZCF37, AT5G56747, SK20, AT5G67340, AT5G21090, AT1G26580, AT5G18245, BGLU17, CAF1, AT2G24700, NPSN12, AT3G49307, AT4G34310, NGA1, AT3G42390, AT3G15200, MAB1, MEE47, AT1G43030, RAB1A, AT5G59080, ACR10, AT1G15740, MIR164c, AT4G08110,
AT5G46530, AT5G59610, AT1G35610, AT4G32330, RTFL21, SPS3F, HO3, CMT3, WAG1, PAP20, AT5G55510, AT5G44080, AT1G49260, AT3G18560, AT5G45275, AT5G03380, AT1G26320, TET14, ELF9, AT1G79640, AT3G54040, AT2G23321, AT5G17150, AT1G17495, AT2G21230

Transcription factor: AT4G37180
